Organism: Mus musculus
Source: Mouse Genome Informatics, Mammalian Phenotype annotations of single-gene genotypes

Genes whose perturbation gives this phenotype (1):
- Hhex (hematopoietically expressed homeobox): Hhex<tm1Rbe>/Hhex<tm1Rbe> PMID:10804184

Phenotype: abnormal hepatoblast migration
atypical migration of hepatoblasts across the basement membrane of the liver bud and/or invasion of the neighboring septum transversum mesenchyme
Identifier: MP:0012245
Parent terms: is a abnormal cell migration; is a abnormal hepatoblast physiology
